Disease: uveitis
Species: Xenopus tropicalis
Database: Alliance of Genome Resources disease annotations
Description: An uveal disease is characterized by inflammation of any of the layers of the uvea of the eye, which includes the iris, ciliary body, and choroid.
Identifier: DOID:13141
Synonyms: uveitides
Parent terms: is a uveal disease
Child terms with annotated genes: autoimmune uveitis (4); panuveitis (98); Vogt-Koyanagi-Harada disease (6); intermediate uveitis (3)
Evidence codes: IEA electronic annotation

Associated genes (93):
- mhc1-uba16 (major histocompatibility complex, class 1, UB alpha chain, subfamily 16, member 1): implicated via orthology, IEA based on HLA-A (Hsa)
- mhc2-dab (major histocompatibility complex, class II, DA beta): implicated via orthology, IEA based on HLA-DQB1 (Hsa), HLA-DRB1 (Hsa), RT1-Bb (Rno); IEA based on HLA-DRB1 (Hsa)
- anxa1 (annexin A1 gene 1): implicated via orthology, IEA based on Anxa1 (Rno)
- LOC100487769 (C-reactive protein): marker via orthology, IEA based on Crp (Rno)
- LOC108644500 (intercellular adhesion molecule 3): implicated via orthology, IEA based on Icam1 (Rno)
- vip (vasoactive intestinal peptide): implicated via orthology, IEA based on Vip (Rno)
- XB5810166 (uncharacterized XB5810166): marker via orthology, IEA based on Crp (Rno)
- tnfrsf1a (TNF receptor superfamily member 1A): marker via orthology, IEA based on TNFRSF1A (Hsa) | implicated via orthology, IEA based on TNFRSF1A (Hsa), Tnfrsf1a (Rno)
- XB5886928 (uncharacterized XB5886928): marker via orthology, IEA based on Crp (Rno)
- LOC100489587 (C-reactive protein): marker via orthology, IEA based on Crp (Rno)
- ace (angiotensin I converting enzyme): marker via orthology, IEA based on ACE (Hsa)
- mhc1-uba7.2 (major histocompatibility complex, class 1, UB alpha chain, subfamily 7, member 2): implicated via orthology, IEA based on HLA-A (Hsa)
- ifng (interferon gamma): marker via orthology, IEA based on IFNG (Hsa)
- LOC100494743 (intercellular adhesion molecule 5): implicated via orthology, IEA based on Icam1 (Rno) | marker via orthology, IEA based on ICAM1 (Hsa)
- hspa1b (heat shock protein family A (Hsp70) member 1B): implicated via orthology, IEA based on HSPA1L (Hsa)
- mhc2-daa (major histocompatibility complex, class II, DA alpha): implicated via orthology, IEA based on HLA-DQA1 (Hsa), RT1-Ba (Rno)
- ass1 (argininosuccinate synthase 1): marker via orthology, IEA based on Ass1 (Rno)
- nr3c1 (nuclear receptor subfamily 3 group C member 1): marker via orthology, IEA based on Nr3c1 (Rno)
- LOC100489750 (C-reactive protein): marker via orthology, IEA based on Crp (Rno)
- aqp4 (aquaporin 4): marker via orthology, IEA based on Aqp4 (Rno)
- arg1 (arginase 1): marker via orthology, IEA based on Arg1 (Rno)
- serpinf1 (serpin peptidase inhibitor, clade F (alpha-2 antiplasmin, pigment epithelium derived factor), member 1): marker via orthology, IEA based on SERPINF1 (Hsa)
- mhc1-uba1.2 (major histocompatibility complex, class 1, UB alpha chain, subfamily 1, member 2): implicated via orthology, IEA based on HLA-A (Hsa)
- LOC100489659 (C-reactive protein): marker via orthology, IEA based on Crp (Rno)
- LOC100496716 (interleukin-18): marker via orthology, IEA based on Il18 (Rno)
- LOC100494903 (intercellular adhesion molecule 5): marker via orthology, IEA based on ICAM1 (Hsa) | implicated via orthology, IEA based on Icam1 (Rno)
- LOC100490829 (C-reactive protein): marker via orthology, IEA based on Crp (Rno)
- tjp1 (tight junction protein 1): marker via orthology, IEA based on Tjp1 (Rno)
- mhc1-uba13.3 (major histocompatibility complex, class 1, UB alpha chain, subfamily 13, member 3): implicated via orthology, IEA based on HLA-A (Hsa)
- hsp70 (heat shock 70kDa protein): implicated via orthology, IEA based on HSPA1L (Hsa)
- mhc1-uba2 (major histocompatibility complex, class 1, UB alpha chain, subfamily 2, member 1): implicated via orthology, IEA based on HLA-A (Hsa)
- anxa1.3 (annexin A1 gene 3): implicated via orthology, IEA based on Anxa1 (Rno)
- mhc1-uba16.3 (major histocompatibility complex, class 1, UB alpha chain, subfamily 16, member 3): implicated via orthology, IEA based on HLA-A (Hsa)
- mhc1-uaa (major histocompatibility complex, class I, UA alpha chain): implicated via orthology, IEA based on HLA-B (Hsa); IEA based on HLA-A (Hsa)
- mhc1-uda (major histocompatibility complex, class 1, UD alpha chain): implicated via orthology, IEA based on HLA-A (Hsa)
- mhc1-uba7.5 (major histocompatibility complex, class 1, UB alpha chain, subfamily 7, member 5): implicated via orthology, IEA based on HLA-A (Hsa)
- il6r (interleukin 6 receptor): marker via orthology, IEA based on IL6R (Hsa)
- cxcl9 (C-X-C motif chemokine ligand 9): marker via orthology, IEA based on Cxcl10 (Rno)
- mr1l (major histocompatibility complex, class I-related like): implicated via orthology, IEA based on HLA-A (Hsa)
- fas (Fas cell surface death receptor): marker via orthology, IEA based on FAS (Hsa)
- aoc3 (amine oxidase, copper containing 3): implicated via orthology, IEA based on Aoc3 (Rno)
- hspa1l (heat shock protein family A (Hsp70) member 1 like): implicated via orthology, IEA based on HSPA1L (Hsa)
- il6 (interleukin 6): implicated via orthology, IEA based on IL6 (Hsa) | marker via orthology, IEA based on IL6 (Hsa), Il6 (Rno)
- mhc1-uba14 (major histocompatibility complex, class 1, UB alpha chain, subfamily 14): implicated via orthology, IEA based on HLA-A (Hsa)
- LOC108644479 (C-reactive protein): marker via orthology, IEA based on Crp (Rno)
- il10 (interleukin 10): marker via orthology, IEA based on IL10 (Hsa)
- ccl5 (chemokine (C-C motif) ligand 5): marker via orthology, IEA based on Ccl5 (Rno)
- MGC108147 (MGC108147 protein): marker via orthology, IEA based on Crp (Rno)
- dmbt1l (deleted in malignant brain tumors 1 protein like): marker via orthology, IEA based on Cd163 (Rno)
- rela (RELA proto-oncogene, NF-kB subunit): marker via orthology, IEA based on Rela (Rno)
- mhc1-uba7.4 (major histocompatibility complex, class 1, UB alpha chain, subfamily 7, member 4): implicated via orthology, IEA based on HLA-A (Hsa)
- mhc1-uba13 (major histocompatibility complex, class 1, UB alpha chain, subfamily 13, member 1): implicated via orthology, IEA based on HLA-A (Hsa)
- icos (inducible T-cell costimulator): marker via orthology, IEA based on Icos (Rno)
- mhc1-uba4 (major histocompatibility complex, class 1, UB alpha chain, subfamily 4): implicated via orthology, IEA based on HLA-A (Hsa)
- LOC101730495 (C-reactive protein): marker via orthology, IEA based on Crp (Rno)
- mhc1-uba13.5 (major histocompatibility complex, class 1, UB alpha chain, subfamily 13, member 5): implicated via orthology, IEA based on HLA-A (Hsa)
- mhc1-uba13.4 (major histocompatibility complex, class 1, UB alpha chain, subfamily 13, member 4): implicated via orthology, IEA based on HLA-A (Hsa)
- LOC105946938 (interleukin-1 beta-like): marker via orthology, IEA based on Il1b (Rno) | implicated via orthology, IEA based on IL1B (Hsa)
- aqp1 (aquaporin 1 (Colton blood group)): marker via orthology, IEA based on Aqp1 (Rno)
- tnf (tumor necrosis factor): marker via orthology, IEA based on TNF (Hsa), Tnf (Rno); IEA based on TNF (Hsa) | implicated via orthology, IEA based on TNF (Hsa)
- muc1 (mucin 1, cell surface associated): marker via orthology, IEA based on MUC1 (Hsa)
- sncb (synuclein beta): implicated via orthology, IEA based on Sncb (Rno)
- il18 (interleukin 18 gene 1): marker via orthology, IEA based on Il18 (Rno)
- ptgds (prostaglandin D2 synthase): marker via orthology, IEA based on Lcn2 (Rno)
- LOC100487834 (aquaporin-4): marker via orthology, IEA based on Aqp4 (Rno)
- LOC101734387 (major histocompatibility complex class I-related gene protein-like): implicated via orthology, IEA based on HLA-A (Hsa)
- tgfb1 (transforming growth factor beta 1): implicated via orthology, IEA based on TGFB1 (Hsa)
- LOC100490728 (major histocompatibility complex class I-related gene protein-like): implicated via orthology, IEA based on HLA-A (Hsa)
- mhc1-uba13.2 (major histocompatibility complex, class 1, UB alpha chain, subfamily 13, member 2): implicated via orthology, IEA based on HLA-A (Hsa)
- mhc1-uba12 (major histocompatibility complex, class 1, UB alpha chain, subfamily 12): implicated via orthology, IEA based on HLA-A (Hsa)
- mhc1-uba7.6 (major histocompatibility complex, class 1, UB alpha chain, subfamily 7, member 6): implicated via orthology, IEA based on HLA-A (Hsa)
- serpina3 (serpin peptidase inhibitor, clade A (alpha-1 antiproteinase, antitrypsin), member 3): marker via orthology, IEA based on Serpina3n (Rno)
- LOC100494645 (C-reactive protein): marker via orthology, IEA based on Crp (Rno)
- gc (group-specific component (vitamin D binding protein)): implicated via orthology, IEA based on GC (Hsa)
- kcnj10 (potassium inwardly rectifying channel subfamily J member 10): marker via orthology, IEA based on Kcnj10 (Rno)
- mhc1-uba5 (major histocompatibility complex, class 1, UB alpha chain, subfamily 5): implicated via orthology, IEA based on HLA-A (Hsa)
- ccr2 (chemokine (C-C motif) receptor 2): marker via orthology, IEA based on Ccr5 (Rno)
- mhc1-uba6 (major histocompatibility complex, class 1, UB alpha chain, subfamily 6, member 1): implicated via orthology, IEA based on HLA-A (Hsa)
- il1b (interleukin 1 beta): marker via orthology, IEA based on Il1b (Rno) | implicated via orthology, IEA based on IL1B (Hsa)
- mhc1-uca (major histocompatibility complex, class 1, UC alpha chain): implicated via orthology, IEA based on HLA-A (Hsa); IEA based on HLA-B (Hsa)
- crp.2 (C-reactive protein, pentraxin-related, gene 2): marker via orthology, IEA based on CRP (Hsa), Crp (Rno); IEA based on CRP (Hsa)
- mhc1-uba16.2 (major histocompatibility complex, class 1, UB alpha chain, subfamily 16 member 2): implicated via orthology, IEA based on HLA-A (Hsa)
- aoc2 (amine oxidase, copper containing 2): implicated via orthology, IEA based on Aoc3 (Rno)
- mhc1-uba16.4 (major histocompatibility complex, class 1, UB alpha chain, subfamily 16, member 4): implicated via orthology, IEA based on HLA-A (Hsa)
- crp.1 (C-reactive protein, pentraxin-related, gene 1): marker via orthology, IEA based on CRP (Hsa), Crp (Rno); IEA based on CRP (Hsa)
- azgp1 (provisional) (alpha-2-glycoprotein 1, zinc-binding (provisional)): implicated via orthology, IEA based on HLA-A (Hsa)
- mhc1-uba15 (major histocompatibility complex, class 1, UB alpha chain, subfamily 15): implicated via orthology, IEA based on HLA-A (Hsa)
- tbx21 (T-box 21): marker via orthology, IEA based on Tbx21 (Rno)
- apcs.3 (amyloid P component, serum gene 1): marker via orthology, IEA based on CRP (Hsa), Crp (Rno); IEA based on CRP (Hsa)
- mhc1-uba7.3 (major histocompatibility complex, class 1, UB alpha chain, subfamily 7, member 3): implicated via orthology, IEA based on HLA-A (Hsa)
- apcs.2 (amyloid P component, serum, gene 2): marker via orthology, IEA based on CRP (Hsa), Crp (Rno); IEA based on CRP (Hsa)
- cxcl10 (C-X-C motif chemokine ligand 10): marker via orthology, IEA based on Cxcl10 (Rno)
- mhc1-uba2.2 (major histocompatibility complex, class 1, UB alpha chain, subfamily 2, member 2): implicated via orthology, IEA based on HLA-A (Hsa)

Further genes annotated to more specific terms (75):
- adipoq (adiponectin, C1Q and collagen domain containing)
- akr1b1 (aldo-keto reductase family 1, member B1 (aldose reductase))
- c2 (complement C2)
- c3 (complement C3)
- cat (catalase, gene 1)
- cat.2 (catalase, gene 2)
- cat.3 (catalase, gene 3)
- ccl4 (C-C motif chemokine ligand 4)
- cd40lg (CD40 ligand (TNF superfamily, member 5, hyper-IgM syndrome))
- cd59 (CD59 molecule (CD59 blood group))
- cfb (complement factor B)
- cfh (complement factor H)
- col2a1 (collagen, type II, alpha 1)
- cpb2 (carboxypeptidase B2)
- ctla4 (cytotoxic T-lymphocyte associated protein 4)
- cxcl2 (C-X-C motif chemokine ligand 2)
- cxcl8a (C-X-C motif chemokine ligand 8a gene 1)
- cxcl8a.2 (C-X-C motif chemokine ligand 8a gene 2)
- cxcl8b.2 (C-X-C motif chemokine ligand 8b gene 2)
- cyp1a1 (cytochrome P450 family 1 subfamily A member 1)
- dhcr7 (7-dehydrocholesterol reductase)
- edn1 (endothelin 1)
- f5 (coagulation factor V (proaccelerin, labile factor))
- fut1 (fucosyltransferase 1 (H blood group))
- fut2 (fucosyltransferase 2 (H blood group))
- hmox1 (heme oxygenase 1)
- ikbkg (inhibitor of nuclear factor kappa B kinase subunit gamma)
- il21r (interleukin 21 receptor)
- irf8 (interferon regulatory factor 8)
- itga2 (integrin subunit alpha 2)
- itgad (integrin subunit alpha D)
- itgb2 (integrin subunit beta 2)
- LOC100485927 (toll-like receptor 2 type-2)
- LOC100487812 (galactoside 2-alpha-L-fucosyltransferase 2)
- LOC100491968 (complement C3)
- LOC100492134 (complement C3)
- LOC100492966 (A.superbus venom factor 1)
- LOC100497496 (coagulation factor XIII B chain)
- LOC100497569 (galactoside 2-alpha-L-fucosyltransferase 2)
- LOC100497748 (thrombomodulin)
- LOC100497762 (complement C3)
- LOC100497914 (complement C3)
- LOC101734099 (complement C3)
- LOC101735096 (integrin alpha-D)
- LOC105946710 (C-C motif chemokine 4 homolog)
- LOC108646250 (complement C3)
- LOC116406858 (high affinity immunoglobulin gamma Fc receptor I-like)
- LOC116406860 (Fc receptor-like protein 3)
- LOC116407803 (integrin alpha-M-like)
- mbl2 (mannose binding lectin 2)
- mhc2-dma (major histocompatibility complex, class II, DM alpha)
- mhc2-dmb (major histocompatibility complex, class II, DM beta)
- mmp2 (matrix metallopeptidase 2)
- mmp9.2 (matrix metallopeptidase 9 gene 2)
- nos2 (nitric oxide synthase 2)
- nos3 (nitric oxide synthase 3)
- pon2 (paraoxonase 2)
- proz (protein Z, vitamin K-dependent plasma glycoprotein)
- ptpn22 (protein tyrosine phosphatase non-receptor type 22)
- serpine1 (serpin peptidase inhibitor, clade E (nexin, plasminogen activator inhibitor type 1), member 1)
- slc11a1 (solute carrier family 11 member 1)
- sod1 (superoxide dismutase 1)
- stat3 (signal transducer and activator of transcription 3 gene 1)
- stat3.2 (signal transducer and activator of transcription 3, gene 2)
- stat4 (signal transducer and activator of transcription 4)
- svep1l (sushi, von Willebrand factor type A, EGF and pentraxin domain containing 1 like)
- thbd (thrombomodulin)
- tlr2 (toll like receptor 2)
- tlr3 (toll like receptor 3)
- vdr (vitamin D receptor)
- vegfa (vascular endothelial growth factor A)
- vegfb (vascular endothelial growth factor B)
- vim (vimentin)
- vwf (von Willebrand factor)
- XB22062350 (provisional ortholog of N-acetyltransferase 2)
